Organism: Bos taurus
Source: Gene Ontology annotations
Aspect: biological process
Evidence codes: IEA electronic annotation

Genes annotated directly (1):
- ALOX15B (arachidonate 15-lipoxygenase type B): involved in, IEA

GO term: endocannabinoid signaling pathway
The series of molecular signals generated as a consequence of an endocannabinoid binding to a cell surface receptor. The pathway proceeds with the receptor transmitting the signal to a heterotrimeric G-protein complex and ends with regulation of a downstream cellular process, e.g. transcription. Endocannabinoids are small molecules derived from arachidonic acid, anandamide (arachidonoylethanolamide) and 2-arachidonoylglycerol.
Identifier: GO:0071926
Synonyms: endocannabinoid signalling pathway
Parent terms: is a cannabinoid signaling pathway
